Regulator: ETS1 (ETS proto-oncogene 1, transcription factor)
Organism: Homo sapiens
Source: RegNetwork

Targets (496):
CEACAM6, ABCB1, PRL, H3C12, CNFN, LCP1, FGL1, RSPH14, UBE2L3, MYB, SRSF10, H1-2, SNORD35B, H2BC8, NDC1, RTL10, SDF2L1, COPS2, TMEM18, ETV4, NOL3, SLC35B4, TRB, ITGB3, YPEL1,
SIRT2, CEACAM21, QTRT1, VEGFB, TXNRD2, TRA, BAX, SLC19A1, GZMB, PHF19, POU1F1, FOSL1, PRAME-AS, RNF31, KRT18, NBPF1, VEGFC, STYXL1, COMT, POR, UGT8, RAB34, IL2, IGHG3, NTHL1,
EPCIP-AS1, H1-3, IREB2, BIRC2, TCN2, SURF1, NAA38, TNFRSF10B, FEM1A, GATA3, CD6, TMEM59, CD5, HPGD, STXBP4, POLDIP3, PRDX1, SNHG12, MPL, SNHG3, TP53, FAM78A, UFD1, CDKN1A, SPRY2,
CD79A, BCR, TSC2, DCAF16, DAD1, PPM1F, H2AC8, PTPA, H2BC5, IFRD2, FBXL19-AS1, CD79B, ETFB, EGR1, HIRA, DCAF6, GABPA, RPL13AP5, ERCC6L2-AS1, FIBCD1, SLC26A3, EMSY, JAK3, H2BC12, CRTC2,
BANP, RAB36, BRCA2, CXCL16, CEACAM5, TDP2, GRK4, AOC3, BCL2, WDR74, CCL3, CASP4, P2RX6, XPC, CDK12, RNF166, MET, FGL2, H2BC17, ITGA5, DPEP1, CDKN1B, PDE4DIP, JUN, FAM135A,
ERG, CDK5, PSEN1, ABCC1, TAF12, CD209, SNORD34, YDJC, PRAME, MMP13, EP300, ASPSCR1, FLT1, H4C5, TCEANC2, ASXL1, MDH2, CUTALP, CDC37, ZZZ3, NOTUM, PGF, FOXD1, ECE1, RNU11,
DUSP6, FGFBP1, CA9, LRSAM1, SLC25A11, MAPK14, CSF3R, CD53, TOP3B, BID, THBD, TRMT2A, WAS, TIMP1, FAHD2B, CASP1, H2BC7, MARCHF7, TMEM209, RPL10A, DENR, NFKB1, TBXA2R, TOM1, TM4SF5,
MST1P2, TNNC1, B3GAT3, ENG, LZTR1, ZYX, G6PC1, GP6, BMP4, AXL, MED15, SNORA78, PROM2, NKX3-1, SPP1, CSF2, GATA1, CEP290, ERCC6L2, DAXX, ATXN2, CSNK2B, ANKRD30BL, CDC5L, LCK,
HMOX1, RNU12, COL1A1, C6orf47, TMEM43, ACTB, NUDCD1, KCNMB1, TRIM50, CXCR4, PANK4, ZSCAN22, VEGFD, NME1, DGCR8, CHCHD4, CDK4, CCND1, LTF, CDK11A, RPS2, ABCB4, ITGA4, PAXBP1, MAPK7,
OAS2, AIF1L, CD4, H4C2, SNAP29, CAMK2A, SERPINE1, TUBGCP5, NCAPG, MAD2L1BP, MAP2K2, SOCS1, IL12B, MRPL24, DFFA, VCAM1, LTC4S, C12orf57, TANGO2, H1-5, TSPOAP1, TMEM79, SH2D1A, MSR1, CR1,
UNK, ORMDL3, PCSK6, STAT5B, TNFRSF10A, NNAT, PPIL2, LAMTOR2, CXCL8, MME, VARS1, PUF60, ETS2, REN, LUC7L2, CD8A, MMP1, F13A1, NOP14, THAP7-AS1, FCAR, SCNM1, DGCR2, CTSB, SNORD35A,
H3C2, NUP214, H3C4, CHMP4B, CASP8, TRAPPC3, FABP3, PLAU, PAX5, RPL23A, RANBP10, QRICH1, LYSMD1, RNF167, THAP7, SNORD33, CLIC1, NEAT1, WT1, SUPT5H, MMACHC, RUNX2, MUC4, TNC, CIITA,
CYP27B1, POLD1, MMP12, H3-3B, MRPL40, MGAT5, TRUB2, MAPK3, ZNF74, COASY, DDAH2, KLHL22, MAPK1, PNKD, PDGFRB, CHUK, COX4I1, TTC32, NCOR1, SCAF1, H3C11, DGCR6L, ATP5F1D, CIP2A, ST3GAL2,
LSM3, NOS3, PECAM1, H2AC11, MMP3, MALAT1, SNHG9, RPS19, IFNG, STAT6, SLC25A1, NKTR, SRC, CCN2, HNRNPH3, STRIP1, ITGA2B, PPP4R3B, EBI3, SP100, AP2S1, IER5, SLC27A4, ERBB2, KIT,
ARVCF, HPSE, IL3, ANGPT2, IGFBP1, RPL12, MDM2, LINC00896, CAMK2B, CSNK2A1, HTATIP2, TCEA2, MMP10, HCFC1R1, RANBP1, TGFBR2, USP5, ITGAX, LTB, ATP5F1B, MAGEA4, COX11, ROCK1P1, PRCC, CSNK2A2,
GSPT1, CD7, RNU4ATAC, TBXAS1, LGALS7, BAG6, SEPTIN5, ESS2, GRPR, MEIS1, RPL13A, PARP1, GSK3A, COQ4, H2BC11, PPP1R10, TERT, RHOC, PTHLH, NR3C1, UBE2I, CCDC163, CCDC90B, EIF4G1, TFRC,
MMP2, ZNF280B, ETS1, SNORD32A, RBM39, CCDC116, LIF, DNM1, RUNX1, VEGFA, INTS9, CCL7, NDRG1, CDH13, H4C9, TLCD1, FLI1, IL10, SMAD3, KDR, C1orf159, PSMD5, IL13RA2, RNMT, SMG5,
LGALS7B, MMP9, TFAP2A, JAG2, H2AC17, GP9, H2AC16, SGK1, DNTT, PF4, MYC, QRFP, ZFYVE28, NOS1, ICAM4, VWF, TMUB1, TNFSF14, NELL1, PTGS2, USP48, CRKL, CREBBP, CFL1, UBE2D3,
RBBP6, H1-4, RPS11, MNDA, MMP7, TMEM115, TNFRSF8, LINC00910, GNB1L, GP1BB, UCKL1, NRP1, PHF13, ANPEP, GLTPD2, SP1, CTU2, MGAT5B, TMEM158, LRRC74BNL, SNORD42B, MAF, ATP2A3, TLR4, CDKN2A,
BTBD10, CSN2, PI4KA, UBAC1, SQSTM1, H2AC7, STX5, H2AC12, RCC1, GPANK1, PAFAH2, SMAD4, LYZ, CDC45, CYB5D1, FOS, TNF, CA5A, H4C13, IL5, IL2RB
